Organism: Caenorhabditis elegans
Source: WormEnrichr library RNAi Phenotypes WormBase 2018
Set type: genes associated with a phenotype

Genes (928):
aars-1, aat-4, abi-1, acdh-13, acdh-4, act-1, act-2, act-3, act-4, act-5, ada-2, adk-1, adsl-1, adss-1, aex-5, aff-1, agef-1, ahcy-1, air-2, ajm-1, algn-11, alh-13, alh-6, ani-1, ant-1.1,
ant-1.3, ant-1.4, apc-17, apc-2, apr-1, arl-1, arp-1, arx-2, asd-2, asna-1, asns-1, atad-3, atp-2, attf-3, B0280.17, B0280.9, baf-1, bar-1, bcs-1, bec-1, bed-1, ben-1, best-7, bop-1, brf-1,
btbz-2, bub-1, bud-13, bud-31, bus-24, byn-1, C03D6.1, C06A5.3, C08F8.2, C16A3.5, C16A3.6, C16C10.1, C18A3.3, C23H3.5, C24H11.2, C25A1.16, C26F1.3, C27F2.4, C29F9.8, C29F9.9, C34C12.8, C37C3.2, C37H5.5, C43E11.9, C43H6.4,
C47E12.2, C48B4.9, C48B6.2, C49A1.1, C50F4.12, C50F4.4, C53H9.2, capg-2, cbd-1, cbp-1, cbp-2, cbp-3, ccdc-55, ccf-1, cchl-1, ccnk-1, cct-1, cct-2, cct-3, cct-4, cct-5, cct-7, cct-8, cdc-14, cdc-25.2,
cdc-37, cdc-42, cdc-48.3, cdc-6, cdk-1, cdk-12, cdt-2, ceh-14, ceh-20, ceh-22, ceh-34, ceh-6, cel-1, cgh-1, chc-1, chp-1, cin-4, cki-1, clpp-1, clsp-1, cmd-1, cmtr-1, col-108, col-117, col-125,
col-154, col-155, col-3, copa-1, copb-1, copb-2, copg-1, copz-1, cox-11, cox-6B, cpar-1, cpf-1, cpf-2, cpr-9, cpsf-1, cpsf-4, crn-1, crn-3, ctps-1, cul-1, cul-2, cwc-15, cyb-3, cyc-2.1, cyd-1,
cyk-1, cyk-4, cyl-1, cytb-5.1, czw-1, D1046.2, D2030.2, D2030.3, dab-1, dad-1, dars-1, daz-1, dbr-1, dcaf-1, dcaf-13, dcp-66, ddb-1, ddx-15, ddx-23, ddx-27, ddx-46, deb-1, die-1, div-1, dlat-1,
dlc-1, dli-1, dlst-1, dmd-5, dnj-21, dnj-22, dnj-8, dohh-1, dpy-7, dut-1, dyci-1, dyn-1, E02H1.1, ears-2, eas-1, ech-1.2, ect-2, eef-1B.1, efl-3, efr-3, egas-3, egl-15, egl-43, egl-45, egl-5,
eif-1.A, eif-2Bbeta, eif-2Bdelta, eif-2Bgamma, eif-3.B, eif-3.D, eif-3.E, eif-3.F, eif-3.H, eif-6, ekl-4, elac-2, elc-1, emb-27, emb-9, emc-1, emc-2, enol-1, enpl-1, epc-1, epg-2, epi-1, epn-1, eps-8, erfa-1,
erfa-3, erm-1, erp-44.1, evl-14, evl-18, exos-3, exos-4.1, exos-7, exos-9, F07E5.5, F10E7.5, F10E7.6, F10E9.4, F10E9.5, F13A2.3, F13H8.2, F16B4.5, F16B4.6, F19B6.1, F20D6.11, F23B12.7, F23F1.5, F23H11.2, F25H2.4, F25H5.10,
F25H8.2, F26A10.2, F26E4.4, F27C1.3, F28E10.4, F29A7.6, F29B9.8, F30A10.9, F31C3.6, F31D4.2, F34D10.3, F36A2.9, F37C12.14, F39G3.5, F42C5.9, F44G4.1, F46B6.6, F49C12.12, F52C6.12, F52C6.13, F53B6.5, F53H1.4, F54C9.9, F54D1.6, F54D5.5,
F55F10.1, F55F8.2, F55F8.3, F56A8.5, F56B3.4, F57B10.8, F58B3.4, fars-1, fat-2, fat-6, fat-7, fath-1, fbf-1, fbf-2, fbxa-76, fkh-6, fog-3, fos-1, frm-10, ftt-2, fubl-4, fum-1, fzy-1, garr-1, gars-1,
gas-1, gbf-1, gei-4, gex-3, gfi-2, gfm-1, ggtb-1, gkow-1, glb-4, gld-1, gld-2, gldi-1, gldi-11, gldi-7, glp-4, gon-1, gop-2, gop-3, gpn-1, gpr-1, gpr-2, grdn-1, gsa-1, gsk-3, gtf-2E1,
gtf-2E2, gtf-2F1, gtf-2F2, gtf-2H1, guk-1, gut-2, H06I04.3, H35B03.2, ham-3, haps-1, hars-1, hcp-4, hcp-6, hda-1, helq-1, hic-1, him-1, him-10, him-14, him-4, his-1, his-10, his-14, his-18, his-31,
his-38, his-46, his-5, his-50, his-56, his-60, hlh-12, hlh-3, hmg-1.2, hmg-3, hmg-4, hmgr-1, hmgs-1, hmp-2, hmr-1, hpo-19, hpo-31, hprt-1, hrg-13, hrpu-1, hsf-1, hsp-1, hsp-110, hsp-3, hsp-60,
iars-1, iars-2, icd-1, icd-2, icln-1, icp-1, idha-1, ifa-3, ifb-1, iff-2, ify-1, imb-2, imb-3, ina-1, ints-1, ints-6, ints-7, inx-11, inx-8, inx-9, itr-1, jph-1, K03B4.1, K04C2.2, K04G7.1,
K07F5.14, K08F9.4, K09C8.2, K12H4.5, K12H6.2, kbp-3, kdin-1, kin-2, kin-21, kle-2, klf-3, klp-19, knl-2, knl-3, kvs-1, lag-2, lam-2, ldb-1, lelo-4, leo-1, let-268, let-355, let-4, let-504, let-526,
let-60, let-607, let-611, let-711, let-716, let-765, let-805, let-92, letm-1, lgl-1, lig-1, lin-12, lin-23, lin-29, lin-40, lin-41, lin-42, lin-54, lin-59, lin-7, lit-1, lmn-1, lpd-2, lpd-6, lpin-1,
lpl-1, lpr-5, lsm-4, lsy-12, M04F3.2, M117.3, map-2, maph-1.1, marc-2, mat-1, mat-3, mbk-2, mcm-3, mcm-4, mcm-5, mcm-6, mdh-2, mdt-15, mdt-17, mdt-22, mdt-26, mdt-30, mec-12, mel-11, mel-46,
mep-1, metr-1, mev-1, mex-5, mex-6, mfap-1, mig-15, mig-22, mig-38, mig-6, mlt-2, mma-1, mml-1, moa-2, mog-1, mog-4, mog-7, mom-2, mom-5, mps-1, mrpl-1, mrpl-10, mrpl-11, mrpl-17, mrpl-2,
mrpl-23, mrpl-24, mrpl-4, mrpl-42, mrpl-48, mrpl-50, mrpl-51, mrpl-54, mrps-11, mrps-16, mrps-18.C, mrps-18B, mrps-18C, mrps-2, mrps-21, mrps-22, mrps-23, mrps-27, mrps-5, mrps-9, mtm-1, mtr-4, mua-6, mup-2, mup-4,
mus-81, myo-3, mys-1, natc-1, nath-10, ncbp-1, ncbp-2, ndab-1, ndk-1, ndub-3, ndub-6, nduc-2, nduf-2.2, nduf-9, nfyc-1, nhr-49, nhr-61, nhr-67, nifk-1, nipi-3, nkb-1, nmt-1, nmy-2, nobh-1, noca-1,
nog-1, nol-14, nol-16, nol-53, nol-58, nola-3, nos-2, npl-4.1, npl-4.2, npp-1, npp-11, npp-20, npp-4, npp-6, npp-8, npp-9, nrf-6, nsf-1, ntl-2.1, nuo-2, nuo-6, nxt-1, oac-54, orc-1, ostd-1,
oxa-1, paa-1, pab-1, pabp-2, pafo-1, pal-1, par-1, par-2, par-3, par-5, par-6, pars-1, pars-2, pas-3, pas-4, pat-10, pat-2, pat-4, pbs-2, pdcd-2, pdha-1, penr-1, pes-7, pes-8, pfd-6,
pha-4, pho-1, pie-1, pigs-1, piki-1, pkc-3, plc-3, plk-1, pmlr-1, pmt-1, pold-1, pold-2, pop-1, popl-1, popl-7, ppcd-1, pri-1, pri-2, pro-1, pro-2, pro-3, prp-19, prp-21, prp-3, prp-38,
prp-40, prp-6, prp-8, prp-9, psf-2, psf-3, ptc-1, ptc-2, ptp-4A2, ptpn-22, pxf-1, R02F2.7, R07H5.9, R186.3, R186.8, rab-1, rab-10, rab-5, rack-1, rae-1, rap-1, rbm-22, rbm-28, rbm-34, rbmx-2,
repo-1, rev-1, rfc-1, rft-1, rft-2, rha-2, rho-1, rhy-1, riok-1, rme-2, rme-8, rnp-4, rnp-6, rnr-2, rpa-1, rpac-19, rpac-40, rpap-2, rpb-11, rpb-6, rpb-7, rpb-8, rpc-1, rpc-2, rpc-25,
rpl-12, rpl-18, rpl-23A.2, rpn-6.1, rpn-7, rpn-8, rpoa-12, rpoa-49, rpom-1, rps-18, rps-21, rps-28, rps-29, rps-8, rrp-1, rskn-1, rsl-24D1, rsp-3, rsp-7, rtfo-1, ruvb-2, sams-3, sams-4, sams-5, sar-1,
sars-2, sart-3, sas-4, sas-5, sas-6, sca-1, scc-3, sco-1, scrm-1, sds-22, sec-11, sec-20, sec-23, sec-24.1, sec-6, sel-8, sem-5, set-16, sfa-1, sft-4, sftb-1, sftd-3, skr-1, skr-18, sly-1,
smc-3, smgl-1, smgl-2, smo-1, sna-2, sna-3, snap-1, snap-29, snfc-5, snpc-3.4, snr-1, snr-2, snr-4, snr-5, snr-6, snr-7, snrp-3, snu-13, snu-66, soap-1, sor-1, sos-1, sox-2, spcs-1, spcs-2,
spcs-3, spd-1, spd-2, spdl-1, spg-7, spot-1, spp-1, sptf-3, sqst-5, sre-48, srh-49, srpa-68, ssb-1, stc-1, stim-1, stn-1, str-161, suco-1, swsn-3, swsn-7, syf-1, syf-2, sys-1, syx-4, syx-5,
T01B7.5, T05H4.4, T07C4.3, T09A5.5, T14B4.3, T19D2.3, T20B12.3, T20B12.7, T22H9.1, T23D8.3, T24B8.7, T24C4.5, T25G3.3, T27A8.3, tads-1, taf-1, taf-5, tag-267, tag-335, tba-1, tba-2, tba-4, tbb-1, tbb-2, tbg-1,
tbp-1, tct-1, tfg-1, tftc-3, tin-44, tin-9.2, tir-1, tkt-1, tlk-1, tln-1, tom-1, tomm-22, top-1, top-2, tpxl-1, tra-1, tra-2, trd-1, trm-61A, trmt-10C.2, trmt-6, trr-1, tsfm-1, tsr-2, ttbk-4,
ttbk-6, ttc-4, ttr-14, uaf-1, uba-1, ubc-7, ugt-59, ula-1, unc-112, unc-15, unc-32, unc-45, unc-52, unc-53, unc-60, unc-73, unc-97, uri-1, use-1, uso-1, usp-39, usp-48, utp-11, utp-14, vab-10,
vab-23, vab-3, vap-2, vars-1, vep-1, vha-1, vha-10, vha-13, vha-19, vha-2, vha-4, vha-8, vha-9, vps-20, vps-34, vps-35, vps-37, W03F8.4, W03F9.2, W04D2.4, W06E11.1, wah-1, wbp-2, wdr-46, wee-1.3,
wrm-1, xpo-2, xrn-2, Y110A7A.7, Y111B2A.12, Y19D2B.1, Y39B6A.3, Y39G10AR.9, Y41D4B.11, Y41D4B.4, Y44F5A.1, Y45F10D.7, Y47G6A.15, Y47G6A.5, Y48A6B.3, Y48A6C.4, Y48G1C.8, Y49E10.21, Y49F6B.2, Y51F10.4, Y53C10A.15, Y53C12B.1, Y54E10A.10, Y54E10BR.2, Y54G11A.17,
Y60A3A.21, Y62E10A.24, Y65B4A.2, Y69H2.17, Y6B3B.9, Y71G10AR.4, Y75B8A.7, Y79H2A.3, Y79H2A.4, Y82E9BR.3, yars-2, yju-2, ykt-6, ZC434.4, zen-4, zfh-2, zipt-11, zipt-7.1, ZK1127.4, ZK512.2, ZK632.2, ZK686.2, ZK686.3, ZK795.3, ZK856.11,
ZK856.19, ZK899.2, znf-593

Gene list: pattern of transgene expression variant WBPhenotype:0000961
